Organism: Mus musculus
Source: miEAA, NPInter mature

microRNAs (8):
mmu-miR-532-5p, mmu-miR-134-5p, mmu-miR-335-5p, mmu-miR-186-5p, mmu-miR-876-5p, mmu-miR-423-3p, mmu-miR-6921-5p, mmu-miR-5127

microRNA set: Tm7sf2
